Gene set: WNT Canonical Signaling
Species: Homo sapiens
Database: Enrichr library Elsevier Pathway Collection
Set type: genes taking part in a curated pathway
Resource: http://www.transgene.ru/disease-pathways/

Genes (30):
CSNK2A1, CBY1, DVL3, CTNNB1, FRAT1, GBP1, BTRC, APC, WIF1, AXIN1, CSNK1E, DVL1, CREBBP, NDP, DVL2, SFRP1, LRP5, CER1, CSNK1A1, BCL9, DKK1, LEF1, SENP2, SOST, GSK3B,
SMARCA4, APCDD1, TCF4, LRP6, CYLD
